# AC132872.1

Organism: Homo sapiens
Source: miEAA, NPInter mature

microRNAs (15):
hsa-miR-127-5p hsa-miR-143-3p hsa-miR-192-3p hsa-miR-215-5p hsa-miR-3064-3p hsa-miR-329-3p hsa-miR-342-3p hsa-miR-362-5p hsa-miR-377-3p hsa-miR-4770 hsa-miR-485-3p hsa-miR-491-3p hsa-miR-532-3p hsa-miR-6088 hsa-miR-652-3p
